CD95 death-inducing signaling complex (GO:0031265)
Homo sapiens, miEAA, GO Annotations indirect mature

microRNAs (96):
- hsa-miR-5196-3p
- hsa-miR-6511b-3p
- hsa-miR-320a-3p
- hsa-miR-6871-3p
- hsa-miR-21-5p
- hsa-let-7a-5p
- hsa-miR-1272
- hsa-miR-592
- hsa-miR-8057
- hsa-miR-4649-3p
- hsa-miR-29a-3p
- hsa-miR-6086
- hsa-miR-98-5p
- hsa-miR-1-3p
- hsa-miR-3682-5p
- hsa-miR-5682
- hsa-miR-146a-5p
- hsa-miR-655-5p
- hsa-miR-6808-5p
- hsa-miR-7160-5p
- hsa-miR-140-3p
- hsa-miR-4793-5p
- hsa-miR-329-5p
- hsa-miR-664a-5p
- hsa-miR-106b-5p
- hsa-miR-376a-3p
- hsa-miR-5010-3p
- hsa-miR-34a-5p
- hsa-miR-3929
- hsa-miR-17-5p
- hsa-miR-6771-5p
- hsa-miR-665
- hsa-miR-4710
- hsa-miR-767-5p
- hsa-miR-1228-3p
- hsa-miR-4794
- hsa-miR-193b-3p
- hsa-miR-4722-5p
- hsa-miR-19b-2-5p
- hsa-miR-8077
- hsa-miR-362-5p
- hsa-miR-128-3p
- hsa-miR-26b-5p
- hsa-miR-4768-3p
- hsa-miR-376b-3p
- hsa-miR-19a-5p
- hsa-miR-485-5p
- hsa-miR-500b-5p
- hsa-miR-24-3p
- hsa-miR-1827
- hsa-miR-15b-5p
- hsa-miR-4697-3p
- hsa-miR-6765-3p
- hsa-miR-6893-5p
- hsa-miR-92a-1-5p
- hsa-miR-744-3p
- hsa-miR-197-3p
- hsa-miR-484
- hsa-miR-6884-5p
- hsa-miR-92a-3p
- hsa-miR-495-3p
- hsa-miR-2392
- hsa-miR-29c-3p
- hsa-miR-19b-3p
- hsa-miR-7855-5p
- hsa-miR-23a-3p
- hsa-miR-4735-5p
- hsa-miR-4478
- hsa-miR-196b-5p
- hsa-miR-504-5p
- hsa-miR-624-3p
- hsa-miR-4775
- hsa-miR-106a-5p
- hsa-miR-19b-1-5p
- hsa-miR-6735-3p
- hsa-miR-29b-3p
- hsa-miR-597-5p
- hsa-miR-4284
- hsa-miR-590-3p
- hsa-miR-19a-3p
- hsa-miR-7-5p
- hsa-miR-2113
- hsa-miR-4704-3p
- hsa-miR-92a-2-5p
- hsa-miR-940
- hsa-miR-4656
- hsa-miR-5000-5p
- hsa-miR-377-5p
- hsa-miR-296-5p
- hsa-miR-6746-5p
- hsa-miR-6511a-3p
- hsa-miR-5688
- hsa-miR-155-5p
- hsa-miR-133b
- hsa-miR-18a-5p
- hsa-miR-580-5p
